Transcription factor: Sox11 (SRY (sex determining region Y)-box 11)
Species: Mus musculus
Database: DoRothEA
Confidence scale: A (highest, curated) to E (lowest, predicted from motifs or co-expression)

Confidence C, positive mode of regulation (29):
Aff3, Ank2, Atp10b, Cachd1, Cdh11, Chodl, Col28a1, Dmd, Dock4, Dst, Epha7, Erc1, Gria2, Map4k4, Mecom, Mid1, Nedd4l, Pclo, Ptk2, Rapgef4, Rapgef5, Rims1, Rims2, Rp1, Runx1,
Sox5, Tanc1, Tead1, Zbtb20
